Organism: Drosophila melanogaster
Source: Alliance of Genome Resources curated wild-type expression

Genes expressed here (5):
- dsx (doublesex): (adult stage, in situ reporter) PMID:26279475
- fru (fruitless): (adult stage, in situ reporter) PMID:32795445; (adult stage, in situ reporter) PMID:26884206
- Ilp7 (Insulin-like peptide 7): (adult stage, immunohistochemistry) PMID:23981656
- Optix (optix): (adult stage, in situ reporter) PMID:21315261
- SerT (Serotonin transporter): (adult stage, in situ reporter) PMID:29321732

Further genes annotated to more specific terms (46):
- dpr3 (defective proboscis extension response 3)
- dpr11 (defective proboscis extension response 11)
- Or67d (Odorant receptor 67d)
- dpr2 (defective proboscis extension response 2)
- DAT (Dopamine transporter)
- Mmp2 (Matrix metalloproteinase 2)
- Tk (Tachykinin)
- Dsk (Drosulfakinin)
- VGlut (Vesicular glutamate transporter)
- acj6 (abnormal chemosensory jump 6)
- Ten-a (Tenascin accessory)
- Rcd-1r (Rcd-1 related)
- ppk (pickpocket)
- Ten-m (Tenascin major)
- dpr9 (defective proboscis extension response 9)
- ppk25 (pickpocket 25)
- Ddc (Dopa decarboxylase)
- path (pathetic)
- amos (absent MD neurons and olfactory sensilla)
- Or47b (Odorant receptor 47b)
- vvl (ventral veins lacking)
- Oamb (Octopamine receptor in mushroom bodies)
- ple (pale)
- Abd-B (Abdominal B)
- CtsL1 (Cathepsin L1)
- CG7707 (uncharacterized protein)
- dpr8 (defective proboscis extension response 8)
- tup (tailup)
- Xbp1 (X box binding protein-1)
- unc-4 (unc-4)
- ATP8B (ATPase 8B)
- dpr10 (defective proboscis extension response 10)
- rn (rotund)
- Eaat2 (Excitatory amino acid transporter 2)
- tsh (teashirt)
- ppk23 (pickpocket 23)
- Eip93F (Ecdysone-induced protein 93F)
- Mip (Myoinhibiting peptide precursor)
- elav (embryonic lethal abnormal vision)
- Fer1 (48 related 1)
- DIP-delta (Dpr-interacting protein delta)
- DIP-eta (Dpr-interacting protein eta)
- Gp150 (Gp150)
- Chi (Chip)
- DIP-theta (Dpr-interacting protein theta)
- Tdc2 (Tyrosine decarboxylase 2)

Structure: fruitless expressing neuron
Any neuron (FBbt:00005106) that expresses fru (FBgn0004652).
Identifier: FBbt:00016687
Synonyms: fru neuron
Parent terms: is a neuron
Child terms with annotated genes: adult dorsal posterior Ilp7 neuron (2); ps1 motor neuron (1); descending neuron of the gnathal ganglion DNg34 (1); descending neuron of the posterior brain DNp02 (2); fruitless-expressing lobula columnar neuron LC10a (1); adult fruitless aSP-g neuron (3); adult fruitless aSP-f neuron (2); adult Drosulfakinin MP1 neuron (2); adult Drosulfakinin MP3 neuron (2); adult fruitless aIP-c neuron (1); adult fruitless aDT-e neuron (6); adult fruitless aDT-b neuron (1); adult fruitless aDT-d neuron (1); adult fruitless aIP-b neuron (1); adult fruitless aIP-d neuron (1); adult fruitless aIP-e neuron (1); adult fruitless aIP-g neuron (1); adult fruitless aSP-a neuron (2); adult fruitless aSP-b neuron (1); adult fruitless aSP-h neuron (1); adult fruitless aSP-i neuron (1); adult fruitless aSP-k neuron (1); adult fruitless aSP4 neuron (3); adult fruitless pIP-a neuron (1); adult fruitless pIP-e neuron (3); adult fruitless pMP-a neuron (1); adult fruitless pMP-b neuron (1); adult fruitless pMP-c neuron (1); adult fruitless pMP-e neuron (4); adult fruitless pMP-f neuron (2); adult fruitless pSP-b neuron (1); adult fruitless vAB3 neuron (2); adult fruitless vPR6 neuron (1); adult fruitless dMS9 neuron (1); adult fruitless vMS11 neuron (1); adult fruitless vMS12 neuron (1); adult fruitless dMS10 neuron (1); adult fruitless vMS13 neuron (1); adult fruitless vMS16 neuron (1); adult fruitless vMS17 neuron (1); adult fruitless vPR13 neuron (1); adult olfactory receptor neuron Or67d (5); adult olfactory receptor neuron Or47b (19); antennal mechanosensory and motor center B1 projection neuron (4); adult fruitless aDT-a neuron (6); adult fruitless aDT-c neuron (1); adult fruitless aDT-f neuron (1); adult fruitless aDT-g neuron (1); adult fruitless aDT-h neuron (2); adult fruitless aIP-a neuron (1); adult fruitless aIP-f neuron (1); adult fruitless aIP-h neuron (1); adult fruitless aSG-a neuron (1); adult fruitless aSP-c neuron (1); adult fruitless aSP-d neuron (5); adult fruitless aSP-e neuron (1); adult fruitless aSP-j neuron (1); adult fruitless aSP-l neuron (1); adult fruitless aSP-m neuron (1); adult fruitless Lo neuron (1)
